Organism: Mus musculus
Source: Alliance of Genome Resources disease annotations
Evidence codes: IEA electronic annotation

Associated genes (3):
- Cit (citron): implicated via orthology, IEA based on CIT (Hsa)
- Knl1 (kinetochore scaffold 1): implicated via orthology, IEA based on knl1 (Dre)
- Rrp7a (ribosomal RNA processing 7 homolog A): implicated via orthology, IEA based on rrp7a (Dre)

Further genes annotated to more specific terms (34):
- Ankle2 (ankyrin repeat and LEM domain containing 2)
- Aspm (abnormal spindle microtubule assembly)
- Bub1 (BUB1, mitotic checkpoint serine/threonine kinase)
- Cdk4 (cyclin dependent kinase 4)
- Cdk5rap2 (CDK5 regulatory subunit associated protein 2)
- Cdk6 (cyclin dependent kinase 6)
- Cenpe (centromere protein E)
- Cep135 (centrosomal protein 135)
- Cep152 (centrosomal protein 152)
- Copb2 (COPI coat complex subunit beta 2)
- Cpap (centrosome assembly and centriole elongation protein)
- Dync1i2 (dynein cytoplasmic 1 intermediate chain 2)
- Kif14 (kinesin family member 14)
- Lmnb1 (lamin B1)
- Lmnb2 (lamin B2)
- Mapkbp1 (mitogen-activated protein kinase binding protein 1)
- Mcph1
- Mfsd2a (MFSD2 lysolipid transporter A, lysophospholipid)
- Ncapd2 (non-SMC condensin I complex, subunit D2)
- Ncapd3 (non-SMC condensin II complex, subunit D3)
- Ncaph (non-SMC condensin I complex, subunit H)
- Nup37 (nucleoporin 37)
- Pdcd6ip (programmed cell death 6 interacting protein)
- Phc1 (polyhomeotic 1)
- Sass6 (SAS-6 centriolar assembly protein)
- Stil (Scl/Tal1 interrupting locus)
- Tcp10a (t-complex protein 10a)
- Tcp10b (t-complex protein 10b)
- Tcp10c (t-complex protein 10c)
- Trappc14 (trafficking protein particle complex 14)
- Wdfy3 (WD repeat and FYVE domain containing 3)
- Wdfy4 (WD repeat and FYVE domain containing 4)
- Wdr62 (WD repeat domain 62)
- Zfp335 (zinc finger protein 335)

Disease: primary microcephaly
A microcephaly characterized by microcephaly present at birth, where the brain is small but has normal architecture, and nonprogressive mental retardation.
Identifier: DOID:0070297
Parent terms: is a microcephaly
Child terms with annotated genes: autosomal dominant primary microcephaly (4); autosomal recessive primary microcephaly (33)
